# PMC12486367-Supplementary_Data2.pdf-205-LIN54_LIN54

Organism: Homo sapiens
Source: Harmonizome dataset Rummagene Transcription Factor Associations 2026
Set type: transcription factor
Association: gene-transcription factor associations from automated text-mining of biomedical literature
Measurement: association by text-mining

Genes (59):
ABHD4, ABL2, ACTN4, ALG3, APP, ARHGAP21, ARHGAP44, ASB3, B3GALNT1, BAIAP3, BECN1, BTBD7, CCDC117, CD2BP2, CEP120, CEP70, COL27A1, COX17, COX6A1, DDAH1, DDAH2, DDX24, DENND6A, DLX6, DNAJC16,
DUSP11, EIF2B2, ERICH1, ERN1, FYB1, HS3ST4, HSBP1, ICE2, IDI1, JAG1, KLHDC2, MARK3, MAT2A, MLXIP, MOCS1, PAN2, PDGFC, PKN2, PPP4C, PRMT2, RAB3IP, RASGEF1B, RCC1, SKAP2, SLBP,
SNX18, SP110, SRSF6, SUPT6H, TCP11L2, UBR2, UCN3, ZFP36L2, ZNF606

Study: PMC12486367
